Organism: Caenorhabditis elegans
Source: WormEnrichr library Coexpression Predicted GO Biological Process 2018
Set type: genes predicted for the term from their co-expression with genes already linked to it

Genes (168):
ama-1, ani-1, apc-17, apr-1, arid-1, aspm-1, atl-1, atm-1, bbs-2, C01F1.6, cam-1, cand-1, cbp-1, cdk-2, cept-2, ces-1, cgh-1, chc-1, clh-5, clk-2, cmtr-1, cnt-2, cpg-1, cpt-1, csk-1,
cul-3, cyh-1, daf-19, depd-5, dhhc-8, dma-1, dna-2, dog-1, dyf-1, ect-2, eel-1, efa-6, efl-2, efn-4, egl-27, exos-4.2, F26F2.7, fzr-1, gck-2, gex-3, gfat-1, gfat-2, gla-3, gld-1, gld-4,
glo-2, glp-1, hcp-1, hcp-2, hecd-1, him-1, hmp-1, hmp-2, hpr-17, hrde-1, icp-1, K12D12.5, kin-4, klp-19, lat-1, let-502, let-526, let-711, let-765, lgc-20, lin-13, lin-23, lin-36, lin-5, M01F1.9,
M04F3.5, mab-20, mbk-2, mcd-1, mdt-17, mel-11, mel-28, mep-1, mks-3, mksr-2, mlst-8, mrck-1, mrp-4, msh-6, mtm-3, mut-7, nhl-2, nmy-2, nos-1, nos-3, nphp-1, npp-14, npp-6, npp-7, npp-9,
ntl-9, nurf-1, ocrl-1, par-3, par-4, pcf-11, phf-10, phka-1, phkb-1, plx-1, pold-1, pole-1, polq-1, puf-3, puf-5, pup-2, rga-3, rga-4, rin-1, rme-2, rod-1, rrf-3, rsa-2, sam-10, sax-7,
scc-1, scc-2, scc-3, sel-5, sep-1, set-16, smc-4, snf-6, snrp-200, spd-1, spdl-1, spk-1, sqv-5, src-1, srgp-1, ssl-1, sup-17, taf-6.2, tam-1, tbc-20, tbc-9, tbcd-1, tbck-1, ten-1, tim-1,
tol-1, top-2, trr-1, uba-2, ubr-5, unc-40, unc-71, vab-1, vbh-1, vps-15, vps-50, vps-51, wee-1.3, wnk-1, wve-1, Y57A10A.31, zyg-8, zyg-9

Gene set: zymogen activation (GO:0031638)
